Phenotype: male sperm fertilization defect
Species: Caenorhabditis elegans
Database: WormBase phenotype annotations
Description: Any perturbation that renders male derived sperm ineffective at fertilizing an oocyte.
Identifier: WBPhenotype:0000693
Parent terms: is a male sterile

Genes whose perturbation gives this phenotype (11):
- ego-1 (RNA-directed RNA polymerase): (allele) WBPaper00004137
- spe-13: (allele) WBPaper00001075
- C17D12.19: (allele) WBPaper00001075
- dcr-1 (Death-promoting deoxyribonuclease): (allele) WBPaper00035199
- spe-9 (Sperm transmembrane protein 9): (allele) WBPaper00001075; (allele) WB:WBVar00087760
- mib-1 (RING-type domain-containing protein): (allele) WBPaper00000495
- spe-11 (Spermatocyte protein spe-11): (allele) WBPaper00001075
- fer-1 (C2 domain-containing protein;Sperm vesicle fusion protein fer-1): (allele) WBPaper00000495
- fer-6: (allele) WBPaper00000495
- spe-8 (Spermatocyte protein spe-8): (allele) WBPaper00066164
- eri-3 (Reverse transcriptase domain-containing protein): (allele) WBPaper00000495
